Oval cell, Undefined
Mus musculus, CellMarker 2.0

Cell Ontology: CL:0002196
Papers: Generation and characterization of p53 null transformed hepatic progenitor cells: oval cells give rise to hepatocellular carcinoma. Carcinogenesis 2002 (PMID 11895858)
Tissue: Undefined
Condition: normal

Marker genes (4):
- Albumin: experiment (PMID 11895858)
- alpha fetoprotein: experiment (PMID 11895858)
- M(2)-pyruvate kinase: experiment (PMID 11895858)
- Transferrin: experiment (PMID 11895858)
